Organism: Danio rerio
Source: Alliance of Genome Resources curated wild-type expression
Aspect: zebrafish anatomy

Genes expressed here (86):
- ahcyl1 (adenosylhomocysteinase like 1): (Pharyngula:High-pec, RNA in situ); (Pharyngula:Prim-15, RNA in situ); 2 more
- alcamb (activated leukocyte cell adhesion molecule b): (Pharyngula:Prim-5, RNA in situ)
- atp1a3al (ATPase Na+/K+ transporting alpha subunit 3a, like): (Segmentation:14-19 somites, RNA in situ)
- atp2b1a (ATPase plasma membrane Ca2+ transporting 1a): (Segmentation:14-19 somites, RNA in situ)
- bckdk (branched chain keto acid dehydrogenase kinase): (Segmentation:5-9 somites, RNA in situ); (Segmentation:1-4 somites, RNA in situ); 1 more
- btbd6a (BTB domain containing 6a): (Segmentation:1-4 somites, RNA in situ) PMID:20080956
- calm1a (calmodulin 1a): (Segmentation:14-19 somites, RNA in situ)
- ccnjl (cyclin J like): (Segmentation:14-19 somites, RNA in situ)
- cdkn1ca (cyclin dependent kinase inhibitor 1Ca): (Segmentation:5-9 somites, RNA in situ); (Segmentation:1-4 somites, RNA in situ); 1 more
- ckbb (creatine kinase, brain b): (Segmentation:14-19 somites, RNA in situ)
- crabp1b (cellular retinoic acid binding protein 1b): (Segmentation:14-19 somites, RNA in situ) PMID:16008556
- cux2a (cut like homeobox 2a): (Segmentation:1-4 somites, RNA in situ); (Segmentation:5-9 somites, RNA in situ); 1 more
- desi2 (desumoylating isopeptidase 2): (Segmentation:14-19 somites, RNA in situ)
- dla (deltaA): (Segmentation:20-25 somites, RNA in situ); (Segmentation:5-9 somites, RNA in situ); 10 more
- dlb (deltaB): (Segmentation:1-4 somites, RNA in situ) PMID:20080956; (Segmentation:1-4 somites, RNA in situ); 3 more
- dlc (deltaC): (Segmentation:14-19 somites, RNA in situ)
- dlst (dihydrolipoamide S-succinyltransferase): (Segmentation:10-13 somites, RNA in situ); (Segmentation:5-9 somites, RNA in situ); 1 more
- efna1b (ephrin A1b): (Segmentation:5-9 somites, RNA in situ); (Segmentation:1-4 somites, RNA in situ); 1 more
- elavl3 (ELAV like RNA binding protein 3): (Segmentation:1-4 somites, RNA in situ) PMID:15680355; (Segmentation:1-4 somites, RNA in situ) PMID:10457007; 5 more
- erbb2 (erb-b2 receptor tyrosine kinase 2): (Pharyngula:Prim-5, RNA in situ) PMID:15797019
- ets1 (ETS proto-oncogene 1, transcription factor): (Segmentation:14-19 somites, RNA in situ)
- ezrb (ezrin b): (Segmentation:20-25 somites, RNA in situ); (Segmentation:26+ somites, RNA in situ); 3 more
- fgf13b (fibroblast growth factor 13b): (Segmentation:1-4 somites, RNA in situ); (Segmentation:5-9 somites, RNA in situ); 1 more
- fscn1a (fascin actin-bundling protein 1a): (Segmentation:5-9 somites, RNA in situ); (Segmentation:10-13 somites, RNA in situ); 1 more
- gadd45gb.1 (growth arrest and DNA damage inducible gamma b, tandem duplicate 1): (Segmentation:1-4 somites, RNA in situ); (Segmentation:10-13 somites, RNA in situ); 1 more
- gap43 (growth associated protein 43): (Segmentation:14-19 somites, RNA in situ)
- gapdhs (glyceraldehyde-3-phosphate dehydrogenase, spermatogenic): (Segmentation:14-19 somites, RNA in situ)
- gbx1 (gastrulation brain homeobox 1): (Pharyngula:Prim-5, RNA in situ); (Pharyngula:Prim-25, RNA in situ); 3 more
- gdf6a (growth differentiation factor 6a): (Segmentation:10-13 somites, RNA in situ); (Segmentation:5-9 somites, RNA in situ); 1 more
- gsna (gelsolin a): (Segmentation:14-19 somites, RNA in situ)
- her4.5 (hairy-related 4, tandem duplicate 5): (Segmentation:5-9 somites, RNA in situ); (Segmentation:10-13 somites, RNA in situ); 1 more
- heyl (hes related family bHLH transcription factor with YRPW motif like): (Segmentation:14-19 somites, RNA in situ)
- hsp90aa1.2 (heat shock protein 90 alpha family class A member 1, tandem duplicate 2): (Segmentation:14-19 somites, RNA in situ)
- id1 (inhibitor of DNA binding 1, HLH protein): (Segmentation:5-9 somites, RNA in situ)
- id:ibd1172 (id:ibd1172): (Pharyngula:Prim-5, RNA in situ)
- igdcc4 (immunoglobulin superfamily, DCC subclass, member 4): (Segmentation:1-4 somites, RNA in situ); (Segmentation:5-9 somites, RNA in situ); 1 more
- insm1a (INSM transcriptional repressor 1a): (Segmentation:1-4 somites, RNA in situ) PMID:16487754
- insm1b (INSM transcriptional repressor 1b): (Segmentation:1-4 somites, RNA in situ) PMID:16487754
- ip6k2b (inositol hexakisphosphate kinase 2b): (Segmentation:14-19 somites, RNA in situ)
- isl1a (ISL LIM homeobox 1a): (Segmentation:5-9 somites, RNA in situ) PMID:16893969; (Segmentation:5-9 somites, RNA in situ) PMID:16502420; 7 more
- jag1a (jagged canonical Notch ligand 1a): (Segmentation:10-13 somites, RNA in situ); (Segmentation:14-19 somites, RNA in situ); 2 more
- kcnh1a (potassium voltage-gated channel subfamily H member 1a): (Segmentation:20-25 somites, RNA in situ) PMID:22927438
- kcnh1b (potassium voltage-gated channel subfamily H member 1b): (Segmentation:20-25 somites, RNA in situ) PMID:22927438
- klf6a (KLF transcription factor 6a): (Segmentation:14-19 somites, RNA in situ)
- mcamb (melanoma cell adhesion molecule b): (Pharyngula:Prim-5, RNA in situ)
- mpped2 (metallophosphoesterase domain containing 2b): (Segmentation:1-4 somites, RNA in situ); (Segmentation:5-9 somites, RNA in situ); 1 more
- myl9a (myosin, light chain 9a, regulatory): (Segmentation:14-19 somites, RNA in situ)
- neurod4 (neuronal differentiation 4): (Segmentation:1-4 somites, RNA in situ) PMID:15716337; (Segmentation:1-4 somites, RNA in situ); 2 more
- neurog1 (neurogenin 1): (Segmentation:20-25 somites, RNA in situ); (Segmentation:10-13 somites, RNA in situ); 12 more
- nfasca (neurofascin homolog (chicken) a): (Segmentation:14-19 somites, RNA in situ)
- nr5a2 (nuclear receptor subfamily 5, group A, member 2): (Pharyngula:Prim-5, RNA in situ) PMID:15725073
- onecutl (one cut domain, family member, like): (Segmentation:5-9 somites, RNA in situ); (Segmentation:1-4 somites, RNA in situ); 1 more
- otpb (orthopedia homeobox b): (Segmentation:14-19 somites, RNA in situ)
- pax2a (paired box 2a): (Segmentation:10-13 somites, RNA in situ) PMID:15977175
- pcdh18a (protocadherin 18a): (Segmentation:5-9 somites, RNA in situ)
- pnx (posterior neuron-specific homeobox): (Segmentation:1-4 somites, RNA in situ) PMID:12642490; (Segmentation:1-4 somites, RNA in situ) PMID:15716337
- pou5f3 (POU domain, class 5, transcription factor 3): (Segmentation:5-9 somites, RNA in situ); (Segmentation:1-4 somites, RNA in situ); 1 more
- prdm12b (PR domain containing 12b): (Segmentation:1-4 somites, RNA in situ); (Segmentation:10-13 somites, RNA in situ); 1 more
- rab14 (RAB14, member RAS oncogene family): (Segmentation:14-19 somites, RNA in situ)
- rbp5 (retinol binding protein 1a, cellular): (Segmentation:1-4 somites, RNA in situ); (Segmentation:10-13 somites, RNA in situ); 1 more
- rhpn2 (rhophilin, Rho GTPase binding protein 2): (Segmentation:14-19 somites, RNA in situ)
- rrm1 (ribonucleotide reductase M1 polypeptide): (Segmentation:14-19 somites, RNA in situ)
- sb:cb101 (sb:cb101): (Segmentation:1-4 somites, RNA in situ); (Segmentation:10-13 somites, RNA in situ); 2 more
- sb:cb176 (sb:cb176): (Segmentation:1-4 somites, RNA in situ); (Segmentation:5-9 somites, RNA in situ); 2 more
- sb:cb234 (sb:cb234): (Segmentation:5-9 somites, RNA in situ); (Segmentation:10-13 somites, RNA in situ); 1 more
- sb:cb247 (sb:cb247): (Segmentation:10-13 somites, RNA in situ); (Segmentation:1-4 somites, RNA in situ); 2 more
- sb:cb322 (sb:cb322): (Segmentation:14-19 somites, RNA in situ)
- sb:cb677 (sb:cb677): (Segmentation:1-4 somites, RNA in situ); (Segmentation:5-9 somites, RNA in situ); 2 more
- sb:cb8 (sb:cb8): (Segmentation:14-19 somites, RNA in situ); (Segmentation:5-9 somites, RNA in situ); 2 more
- sb:cb81 (sb:cb81): (Segmentation:10-13 somites, RNA in situ); (Segmentation:1-4 somites, RNA in situ); 1 more
- sccpdhb (saccharopine dehydrogenase b): (Segmentation:14-19 somites, RNA in situ)
- smox (spermine oxidase): (Segmentation:1-4 somites, RNA in situ); (Segmentation:5-9 somites, RNA in situ); 1 more
- sp5l (Sp5 transcription factor-like): (Segmentation:10-13 somites, RNA in situ); (Segmentation:5-9 somites, RNA in situ); 2 more
- sp8a (sp8 transcription factor a): (Segmentation:1-4 somites, RNA in situ); (Pharyngula:Prim-25, RNA in situ); 7 more
- stap2a (signal transducing adaptor family member 2a): (Segmentation:14-19 somites, RNA in situ)
- stmn1b (stathmin 1b): (Segmentation:14-19 somites, RNA in situ)
- stx1b (syntaxin 1B): (Segmentation:14-19 somites, RNA in situ)
- syne2b (spectrin repeat containing, nuclear envelope 2b): (Segmentation:5-9 somites, RNA in situ); (Segmentation:5-9 somites, RNA in situ) PMID:34222245; 1 more
- tpbg1b (trophoblast glycoprotein 1b): (Segmentation:14-19 somites, RNA in situ)
- traf4a (tnf receptor-associated factor 4a): (Segmentation:14-19 somites, RNA in situ)
- tsc22d1 (TSC22 domain family, member 1): (Segmentation:5-9 somites, RNA in situ); (Segmentation:1-4 somites, RNA in situ); 1 more
- ugcg (UDP-glucose ceramide glucosyltransferase): (Segmentation:14-19 somites, RNA in situ)
- vim (vimentin): (Segmentation:10-13 somites, RNA in situ); (Segmentation:14-19 somites, RNA in situ); 2 more
- yars1 (tyrosyl-tRNA synthetase 1): (Segmentation:5-9 somites, RNA in situ); (Segmentation:10-13 somites, RNA in situ); 1 more
- ywhag1 (3-monooxygenase/tryptophan 5-monooxygenase activation protein, gamma polypeptide 1): (Segmentation:14-19 somites, RNA in situ)
- zgc:77614 (zgc:77614): (Segmentation:1-4 somites, RNA in situ); (Segmentation:10-13 somites, RNA in situ); 1 more

Further genes annotated to more specific terms (55):
ache, ascl1b, atl1, atp6v0cb, chata, dcc, dscama, epb41l3a, esrrb, esrrga, fignl1, flot1a, flot2a, gad1b, gfra1b, grna, hpdb, inab, irx3a, isl2a, lhx1a, lhx3, lhx4, mc4r, met,
mnx1, mnx2a, mnx2b, nkx2.2a, nkx2.2b, nkx6-1, nrp1a, olfm2a, olig2, olig4, pcdh18b, plxna3, plxna4, prdm14, prune2, ret, rgs6, sall1a, scn8aa, sema3e, sema5a, si:dkey-204f11.66p, stat3, syt2b, tal2,
tfap2b, thsd7aa, ucn1, zic2a, znf488

Structure: primary neuron
Identifier: ZFA:0009242
Parent terms: is a neuron; part of neuroectoderm
Child terms with annotated genes: primary neuron hindbrain (16); primary motor neuron (55); primary interneuron (11)
